RNASET2-deficient cystic leukoencephalopathy
Saccharomyces cerevisiae S288C, Alliance of Genome Resources disease annotations

A leukodystrophy that is characterized by non-progressive leukoencephalopathy, bilateral cysts in the anterior part of the temporal lobe, cerebral white matter anomalies and severe psychomotor impairment.

Identifier: DOID:0081007
Synonyms: Cystic Leukoencephalopathy; Cystic Leukoencephalopathy without Megalencephaly; infantile-onset RNASET2 deficient cystic leukoencephalopathy; LEUKOENCEPHALOPATHY, CYSTIC, WITHOUT MEGALENCEPHALY; RNASET2-RELATED CONDITION
Parent terms: is a autosomal recessive disease; is a leukodystrophy; is a Leukoencephalopathies; is a Cysts
Evidence codes: IEA electronic annotation

Associated genes (1):
- RNY1 (ribonuclease T2): implicated via orthology, IEA based on RNASET2 (Hsa)
